# hsa-miR-642b-5p

Organism: Homo sapiens
Source: DIANA-TarBase v9

Targets supported by HITS-CLIP (110):
PPP2R5E DOCK7 RASSF8 ARMC8 SMG6 EIF2A MAP1B APLP2 RRAGA BCL6 JUNB ARF1 AP5B1 SFT2D1 ACBD3 LYN ELOVL5 SORT1 NHSL3 ITGA2 RB1CC1 CREBBP MAP3K7 INO80D NRBP1
ZNF655 YY1AP1 TRIM2 CDK16 MSI2 GNAI2 DOCK6 PROSER1 MIPEP CHD2 BRD7 KMT5C NLGN4X EIF4E2 DAZAP1 ENSG00000285589 BCR DAG1 NLGN4Y MAPRE1 LANCL1 CHD7 WDR83OS UGCG RBM15B
PTP4A2 SPEN OTULINL PCLO SH3BP4 DSTN HECTD2 NUP214 GRK3 PSMC6 CLTC CCNL2 FNDC3B TMEM131L PKP4 GTF3C5 P4HB SCN9A AP2A1 ZNF592 ATAD2B TSKU HMG20A PRR12 AHCTF1
PAFAH1B1 ITPR2 SARAF KIF5B NOL4 TBL1XR1 JAK1 GATAD2B TXNRD1 MRPS15 NARF PM20D2 BTBD10 CNOT6L ENTPD5 CDKN1A ADAMTSL2 PPP1R12A GLYR1 EIF4B RPL5 PPL VEZT KHNYN ILK
RBM4 TFDP1 GALNT7 NCBP3 BMF EIF2S3B PNRC1 MICU2 PLEKHA6 EMD
